# Sp1

Organism: Drosophila melanogaster
Source: TFLink, small-scale evidence

Targets (2):
- en (engrailed): electrophoretic mobility shift assay [REDfly]; PMID 16155187, 20965965
- Ubx (Ultrabithorax): electrophoretic mobility shift assay [REDfly]; PMID 16155187, 20965965
